pathogen infection clearance rate decreased
Caenorhabditis elegans, WormBase phenotype annotations

Infected animals exhibit a decreased rate of clearance of pathogen infection compared to controls.

Identifier: WBPhenotype:0002507
Parent terms: is a pathogen infection clearance variant

Genes whose perturbation gives this phenotype (2):
- egl-10 (Regulator of G-protein signaling egl-10): (allele) WBPaper00044624
- pcdr-1 (Melatonin receptor pdcr-1): (allele) WBPaper00056127
